Disease: B-cell chronic lymphocytic leukemia
Species: Homo sapiens
Database: Orphanet rare diseases and associated genes
Description: B-cell chronic lymphocytic leukemia (B-CLL) is a type of B-cell non-Hodgkin lymphoma, and the most common form of leukemia in Western countries, affecting elderly adults (mean age of 67 and 72 years) with a slight male predominance (1.7:1), and characterized by a highly variable clinical presentation that can include asymptomatic disease or non-specific B-symptoms such as unintentional weight loss, severe fatigue, fever (without evidence of infection), and night sweats as well as cervical lymphadenopathy, splenomegaly and frequent infections. Some patients can also develop autoimmune complications such as autoimmune hemolytic anemia or immune thrombocytopenia. The clinical course is extremely heterogeneous with survival ranging from a few months to several decades.
Identifier: ORPHA:67038
Parent terms: is a Indolent B-cell non-Hodgkin lymphoma

Associated genes (10):
- ARL11 (ARF like GTPase 11): major susceptibility factor, PMID:15843669
- ATM (ATM serine/threonine kinase): disease-causing somatic mutation(s), PMID:10397742
- CCND1 (cyclin D1): part of a fusion gene
- IGHG1 (immunoglobulin heavy constant gamma 1 (G1m marker)): part of a fusion gene
- IGHV3-21 (immunoglobulin heavy variable 3-21): biomarker tested, PMID:22464020 PMID:23637131 PMID:22875913
- IKZF3 (IKAROS family zinc finger 3): disease-causing somatic mutation(s), PMID:26466571
- P2RX7 (purinergic receptor P2X 7): biomarker tested, PMID:12493261
- POT1 (protection of telomeres 1): disease-causing somatic mutation(s), (not yet assessed) PMID:23502782
- RPS15 (ribosomal protein S15): disease-causing somatic mutation(s), PMID:26466571 PMID:26675346
- TP53 (tumor protein p53): disease-causing somatic mutation(s), PMID:21435757 PMID:17920683 PMID:16737921
